microRNA set: DESI2
Species: Homo sapiens
Database: miEAA, NPInter mature

microRNAs (5):
- hsa-miR-30b-3p
- hsa-miR-30e-3p
- hsa-miR-30d-3p
- hsa-miR-30c-1-3p
- hsa-miR-30a-3p
